Organism: Homo sapiens
Source: ENCODE eCLIP, as collected in the RBP Gene Set Collection v1.0
Content: genes whose RNA carries reproducible eCLIP peaks of the protein in the named cell line

Bound RNAs (1961):
AAK1, AARS1, ABCE1, ABCF1, ABHD5, ABI2, ABL1, ABRAXAS1, ACACA, ACADM, ACAP2, ACAT2, ACBD3, ACIN1, ACLY, ACOT7, ACP1, ACSL3, ACSM3, ACSS2, ACTG1, ACTN1, ACTN4, ACTR2, ACTR3,
ACVR2B, ADAM10, ADAM9, ADD1, ADH5, ADIPOR1, ADNP, AFF1, AFF4, AFG2A, AGAP1, AGFG1, AGO2, AGPAT1, AGPAT3, AGPS, AGRN, AHCYL1, AK2, AK6, AKAP17A, AKAP9, AKIRIN1, AKIRIN2, ALDH1A2,
ALG2, ALG3, ALKBH5, AMD1, AMFR, ANAPC13, ANAPC16, ANGPT1, ANKHD1, ANKHD1-EIF4EBP3, ANKLE2, ANKRD11, ANKRD13A, ANKRD17, ANKRD27, ANP32A, ANP32B, ANP32E, ANXA1, ANXA11, ANXA7, AP1G1, AP2A1, AP2B1, AP3M1,
AP3S1, APLP2, APOBEC3C, APOO, APOOL, ARCN1, ARF1, ARF3, ARHGAP1, ARHGAP17, ARHGAP18, ARHGAP35, ARHGEF6, ARID1A, ARID1B, ARID2, ARID3A, ARIH1, ARL1, ARL10, ARL15, ARL2BP, ARL5A, ARL5B, ARL6IP1,
ARL8B, ARLN, ARMC1, ARMC10, ARNT, ARPC2, ARPC5, ARPP19, ASAH1, ASCC1, ASCC2, ASF1B, ASH2L, ASMER1, ASPM, ASPSCR1, ATAD1, ATAD2, ATF1, ATF2, ATF6, ATF6B, ATF7, ATF7-NPFF, ATF7IP,
ATG9A, ATN1, ATP11B, ATP13A3, ATP1A1, ATP1B2, ATP1B3, ATP2A2, ATP2B4, ATP5F1A, ATP5F1B, ATP5F1C, ATP5MJ, ATP5MK, ATP5PB, ATP5PF, ATP6V0C, ATP6V0D1, ATP6V1A, ATP6V1D, ATRAID, ATXN2, ATXN2L, AURKA, AVL9,
B2M, B3GALT1-AS1, B3GNT5, B4GALT5, BACH1, BAG2, BAG4, BAG6, BAZ2A, BBC3, BCAS2, BCAT1, BCL2L1, BCL7A, BCL7B, BCLAF1, BET1, BET1L, BEX4, BHLHE40, BICRAL, BIRC2, BIRC6, BLMH, BLOC1S5-TXNDC5,
BLOC1S6, BLTP3A, BMI1, BMP2K, BNIP3, BNIP3L, BPNT2, BPTF, BRD2, BRD4, BRD9, BRIX1, BRK1, BROX, BRPF3, BSG, BTBD1, BTF3, BTF3L4, BTG1, BUB3, BZW1, C14orf119, C15orf61, C1orf174,
C1orf216, C22orf39, C3orf38, C5orf24, C6orf62, C6orf89, C8orf88, CA1, CABIN1, CALCOCO2, CALM1, CALM2, CALM3, CALU, CAMTA1, CAND1, CANX, CAP1, CAPN2, CAPNS1, CAPRIN1, CAPZA1, CAPZA2, CASP2, CASP3,
CAST, CAT, CAV2, CBFA2T3, CBFB, CBL, CBLL1, CBX3, CBX4, CBX5, CCAR1, CCDC14, CCDC50, CCDC6, CCDC86, CCDC88A, CCDC9, CCNA2, CCNB2, CCND2, CCND3, CCNG1, CCNH, CCNI, CCNK,
CCNT1, CCNY, CCSAP, CCSER2, CCT2, CCT3, CCT4, CCT5, CCT8, CD164, CD24, CD2AP, CD46, CD52, CD53, CD55, CD68, CDC123, CDC23, CDC27, CDC42EP4, CDC42SE1, CDC42SE2, CDC50A, CDCA7,
CDK1, CDK12, CDK2, CDK2AP1, CDK6, CDK8, CDKN1C, CDKN2C, CDR2, CDV3, CDYL, CEBPZOS, CENPA, CENPH, CEP192, CEP295, CEP350, CEP44, CEP57, CEP72, CERS2, CFAP97, CGGBP1, CHAMP1, CHCHD3,
CHD1, CHD7, CHD9, CHEK1, CHML, CHMP5, CHP1, CHPT1, CHRAC1, CHST11, CHTOP, CIAO2A, CISD2, CITED2, CIZ1, CKAP2, CKAP5, CLCN3, CLDND1, CLIC1, CLIC2, CLIC4, CLNS1A, CLSPN, CLTC,
CMAS, CMPK1, CNIH1, CNIH4, CNN2, CNOT1, CNOT10, CNOT11, CNOT4, CNOT6, CNOT6L, CNOT7, CNOT9, COA1, COMMD3-BMI1, COPA, COPB1, COPB2, COPS2, COPS5, COPS8, COPZ1, COQ9, CORO1C, COX10,
COX7B, COX7C, COX8A, COXFA4, CPD, CPED1, CPNE1, CPNE3, CPOX, CPSF2, CPSF7, CREB3L2, CREBBP, CREG1, CRK, CRKL, CRPPA, CRTAP, CS, CSDE1, CSE1L, CSNK1A1, CSNK1G3, CSNK2A1, CSNK2A2,
CSTB, CSTF1, CTCFL, CTDNEP1, CTDSP2, CTDSPL2, CTNNA1, CTNND1, CTSB, CTSC, CUX1, CXXC5, CYB5A, CYB5B, CYB5R3, CYBRD1, CYC1, CYCS, CYP51A1, CYREN, CYRIB, CYSTM1, DAD1, DAGLB, DANCR,
DAP, DARS1, DAZAP2, DBNDD1, DBNDD2, DCAF17, DCAF6, DCAF7, DCAKD, DCK, DCP2, DCTN4, DCTN5, DCUN1D1, DDHD2, DDI2, DDR1, DDRGK1, DDX21, DDX6, DEDD2, DEK, DENND1A, DERL1, DESI2,
DHCR24, DHRS2, DHTKD1, DHX40, DIABLO, DIMT1, DIP2A, DLD, DMXL1, DNAAF5, DNAH14, DNAJA2, DNAJB6, DNAJB9, DNAJC3, DNAJC6, DNAJC8, DNM1, DOCK8, DONSON, DPF2, DPH3, DPH7, DPY30, DR1,
DRAM2, DSCR4, DSG2, DTL, DUSP22, DVL1, DVL3, DYM, DYNC1H1, DYNC2I1, DYNLL1, DYNLL2, DYNLRB1, DYNLT1, DYRK1A, EAF1, EBLN3P, ECH1, ECHDC1, ECPAS, EEF1E1, EEF1E1-BLOC1S5, EEF1G, EEF2, EEF2K,
EEIG2, EFCAB14, EGLN1, EGLN3, EHD1, EHD2, EHMT2, EI24, EID1, EIF1, EIF1AD, EIF1B, EIF2A, EIF2AK1, EIF2AK2, EIF2S3, EIF3E, EIF3F, EIF3H, EIF3J, EIF3L, EIF4A2, EIF4E, EIF4EBP2, EIF4G1,
EIF4G2, EIF4G3, EIF5A2, ELAPOR2, ELAVL1, ELF1, ELK4, ELL2, ELOC, ELOF1, ELOVL1, ELOVL5, EMC4, EMD, EPB41, EPC2, EPCAM, EPIC1, EPRS1, EPS15, ERBIN, ERH, ERLIN1, ERMP1, ERO1A,
ERP44, ESD, ESYT2, ETF1, ETNK1, EYA3, F11R, FADS1, FAF1, FAF2, FAM120A, FAM178B, FAM20B, FAM222B, FAM53C, FAM78A, FAM8A1, FANCI, FARSB, FBRSL1, FBXL20, FBXO11, FBXO30, FBXO5, FBXO7,
FCGR2A, FDFT1, FECH, FGD5-AS1, FHL3, FKBP1A, FKBP4, FKBP5, FLOT1, FN1, FNDC3B, FOXJ3, FOXK1, FOXK2, FOXN2, FOXRED1, FSCN1, FTH1, FTL, FUS, FXR1, FXYD5, FYTTD1, G3BP1, G3BP2,
GABARAP, GABARAPL2, GABPB1, GAK, GANAB, GAPVD1, GARRE1, GARS1, GART, GATA1, GATAD1, GCLM, GDE1, GDI2, GFPT1, GGA2, GHITM, GID8, GIGYF2, GLB1, GLO1, GLUD1, GLUL, GM2A, GMPS,
GNA13, GNAI3, GNB1, GNB1L, GNG5, GNL2, GNPDA1, GOLGA3, GOLGA4, GOLGA7, GOLGB1, GOLM2, GOLPH3, GORASP2, GOT2, GPATCH8, GPBP1, GPI, GPR160, GRB10, GRB2, GRINA, GSE1, GSPT1, GTF2A1,
GTF2A2, GTF2E2, GTF3A, GTF3C4, GTSF1, GUK1, GYPA, GYPC, H2AC6, H2AZ1, H2AZ2, H2BC11, H2BC21, H2BC5, H3-3B, H4C8, HACD3, HADHA, HAPSTR1, HAT1, HBE1, HBG1, HBG2, HBP1, HBQ1,
HDAC6, HDDC2, HDGFL3, HDLBP, HECTD1, HECTD3, HECTD4, HELLS, HELZ, HEMGN, HERC1, HERC2, HEXB, HHEX, HIC2, HIGD1A, HIGD2A, HINT1, HINT3, HIPK1, HIPK2, HIPK3, HIRA, HIVEP1, HK1,
HK2, HLA-E, HLTF, HM13, HMBOX1, HMG20A, HMGA1, HMGB1, HMGB2, HMGCS1, HMGN1, HMMR, HNRNPA0, HNRNPA3, HNRNPC, HNRNPF, HNRNPR, HNRNPU, HNRNPUL1, HNRNPUL2, HNRNPUL2-BSCL2, HOOK3, HOXB7, HOXB9, HP1BP3,
HS2ST1, HSBP1, HSD17B11, HSD17B4, HSDL1, HSP90AA1, HSP90AA5P, HSP90B1, HSPA13, HSPA14, HSPA1A, HSPA1B, HSPA9, HSPD1, HUWE1, HYOU1, IARS1, IBTK, ICE1, ICMT, ID1, IDI1, IER3IP1, IFITM1, IFNGR2,
IGF2BP1, IGF2R, IKZF1, IL23R, IL6ST, ILF3, ILRUN, IMMT, IMPDH2, INIP, INSIG1, INTS7, IPO7, IQGAP1, IQSEC1, IREB2, IRF2BP2, ISOC1, IST1, ITCH, ITFG1, ITGA5, ITGB1, ITM2C, JADE1,
JAK1, JARID2, JMJD1C, JMY, JPT1, JPT2, JTB, KANSL1, KARS1, KAT2B, KAT7, KBTBD2, KCMF1, KCNH2, KCNIP2, KCNJ6, KCTD20, KCTD3, KDELR1, KDELR2, KDELR3, KDM1A, KDM1B, KDM3A, KDM3B,
KDM5B, KDM6A, KGD4, KHDRBS1, KIAA1191, KIAA1958, KIF11, KIF5B, KLF10, KLF3, KLHDC10, KLHDC3, KLHDC4, KLHL15, KLHL21, KLHL36, KMT2A, KMT2C, KMT2D, KMT2E, KNL1, KNSTRN, KPNA2, KPNA4, KPNA6,
KPNB1, KRIT1, KRT10, KRTCAP2, LAMB1, LAMP1, LAMP2, LAMTOR3, LAMTOR5, LANCL1, LAPTM4A, LAPTM4B, LAPTM5, LARP1, LARP4, LARP4B, LARS1, LASP1, LATS1, LBH, LBR, LCP1, LDAH, LDHA, LDHAP4,
LDHB, LDLR, LEMD3, LEPR, LEPROT, LEPROTL1, LETMD1, LGALS8, LIMS1, LIN28B, LIN54, LIN7C, LINC00963, LINC01610, LINC03071, LITAF, LIX1L, LMAN1, LMBR1, LNPK, LONP2, LRBA, LRCH2, LRIF1, LRIG2,
LRP12, LRPPRC, LRRC57, LRRC58, LRRC59, LRRC61, LRRC8D, LSM1, LSM3, LTAP1, LUC7L2, LYN, LYPLA1, LYRM4, LYSMD3, MAD2L1, MAFG, MAGEC2, MAML2, MAN1A1, MAN1A2, MAP1B, MAP1LC3B, MAP2K1, MAP3K7,
MAPK1, MAPK14, MAPK1IP1L, MAPK6, MAPRE1, MAPRE2, MARCHF6, MARCHF7, MARCHF8, MARF1, MAX, MBD2, MBNL1, MBNL2, MBOAT2, MBOAT7, MCFD2, MCL1, MCM3AP, MCM6, MCMBP, MDC1, MDH2, MDM2, MDM4,
MEA1, MEAF6, MED13, MED13L, MED14, MED15, MED20, MED21, MED24, MED28, MEF2D, MEIOB, MEN1, METAP1, METAP2, METTL9, MFGE8, MFSD2B, MGA, MGAT1, MGAT5, MGC4859, MIB1, MICALL2, MIEF1,
MIMS2, MIR3667HG, MIR4668, MIS18A, MKI67, MKRN1, MKRN2, MLEC, MLF2, MLLT1, MLLT10, MLLT11, MLXIP, MMGT1, MMUT, MOB1A, MOB1B, MOB3A, MORF4L1, MORF4L2, MORN4, MPC1, MPC2, MPP1, MPZL1,
MRPL18, MRPL21, MRPL3, MRPL30, MRPL37, MRPL50, MRPL9, MRPS10, MRPS18B, MRPS21, MRPS27, MRPS30, MRPS35, MS4A3, MSL2, MSMO1, MSN, MTA1, MTCH1, MTCL2, MTDH, MTHFD1, MTHFD2, MTMR2, MTPN,
MTR, MTX2, MUC1, MXD1, MYB, MYC, MYCBP, MYD88, MYH10, MYL12A, MYL12B, MYO19, MYO1D, MYSM1, NAA11, NAA15, NAA20, NAB1, NACA, NACA3P, NACC1, NAE1, NAP1L1, NAPG, NARS1,
NBAS, NCAPH, NCKAP1, NCOA1, NCOA3, NCOA4, NCOA6, NCSTN, NDC1, NDC80, NDE1, NDRG3, NDUFA12, NDUFAF3, NDUFC1, NDUFV2, NDUFV3, NEAT1, NEK7, NET1, NETO2, NFAT5, NFATC3, NFE2L2, NFS1,
NFU1, NFYA, NFYC, NGLY1, NGRN, NIBAN1, NIPA1, NIPBL, NIPSNAP1, NIPSNAP2, NIPSNAP3A, NME4, NMT1, NMU, NOLC1, NONO, NORAD, NOSTRIN, NPLOC4, NR2F2, NRAS, NRDC, NRIP1, NRM, NSD1,
NSD2, NSD3, NT5DC1, NUCB1, NUCKS1, NUDT19, NUDT21, NUDT4, NUFIP2, NUP133, NUP153, NUP155, NUP188, NUP205, NUP210, NUP214, NUP42, NUP43, NUP54, NUP58, NUP98, NUS1, NUSAP1, OAT, OAZ1,
ODC1, OGFOD1, OIP5-AS1, OLA1, OPN3, OR51B4, OR51B5, ORC3, OSBPL8, OSBPL9, OSGIN2, OSTC, OTUD5, OXA1L, OXCT1, OXSR1, P4HA1, P4HB, PA2G4, PABPC1, PABPC1P4, PABPC4, PAFAH1B1, PAFAH1B2, PAICS,
PAK2, PANK3, PAPOLA, PAPSS1, PARN, PATL1, PAXIP1, PBX2, PCBD1, PCBP1, PCBP2, PCBP2-OT1, PCBP2P2, PCCB, PCGF5, PCGF6, PCNP, PCTP, PCYOX1, PDAP1, PDCD10, PDCD4, PDCD6IP, PDE4A, PDE4DIP,
PDIA3, PDIA6, PDIK1L, PDLIM1, PDLIM5, PDS5A, PDXDC1, PDZD8, PEDS1, PEDS1-UBE2V1, PER3, PEX19, PFKP, PGD, PGK1, PGM3, PGRMC1, PGRMC2, PHACTR4, PHC3, PHF21A, PHF3, PHF6, PHKB, PIAS2,
PICALM, PIGQ, PIGS, PIM1, PIM2, PIP4K2A, PISD, PITPNB, PJA2, PKM, PKP4, PLBD2, PLCXD1, PLEKHA8, PLEKHB2, PLIN3, PLP2, PMS2P1, PNCK, PNMA8A, PNO1, PNP, PNPLA8, PNRC1, PNRC2,
POC1B, POC5, POGK, POGLUT3, POLDIP2, POLE4, POLR1D, POM121, POM121C, POT1, PPA1, PPDPF, PPIB, PPIP5K2, PPME1, PPP1CB, PPP1CC, PPP1R10, PPP1R11, PPP1R12A, PPP1R15B, PPP1R18, PPP1R42, PPP1R8, PPP2CA,
PPP2CB, PPP2R2A, PPP2R5A, PPP2R5C, PPP2R5E, PPP3R1, PPP4R2, PPT1, PPTC7, PRC1, PRCP, PRDX3, PRDX6, PRIM1, PRKAB1, PRKAR1A, PRKAR2A, PRKAR2B, PRKCA, PRKCB, PRKCI, PRKRA, PROSER1, PRPF40A, PRPF8,
PRPS1, PRR11, PRRC1, PRRC2A, PRRC2C, PRXL2C, PSAT1, PSMA1, PSMA4, PSMA5, PSMB2, PSMB5, PSMB7, PSMD10, PSMD11, PSMD12, PSMD14, PSMD6, PSMD7, PSMD8, PSME3, PSME4, PSMG2, PSTPIP2, PTBP1,
PTBP3, PTDSS1, PTGES3, PTP4A1, PTP4A2, PTPN1, PTPN11, PTPN12, PTPN23, PTPRA, PTPRC, PTTG1IP, PUM1, PUM2, PXN, PYCR1, PYCR2, QARS1, QKI, QPRT, QSER1, QSOX2, R3HDM1, R3HDM2, RAB10,
RAB11A, RAB14, RAB1A, RAB1B, RAB21, RAB3D, RAB3GAP1, RAB4A, RAB5A, RAB5B, RAB5C, RAB6A, RAB7A, RAB8A, RAC1, RAC2, RAD18, RAD21, RAD23B, RAD50, RAF1, RAI14, RALA, RALB, RALBP1,
RAN, RANBP1, RANBP9, RAP1A, RAP1B, RAP2B, RAPGEF2, RARA, RARS2, RASSF5, RAVER1, RB1CC1, RBBP4, RBBP5, RBBP6, RBBP7, RBM12, RBM15, RBM27, RBM7, RBSN, RC3H1, RCC1, RCOR1, RCSD1,
RDX, REL, RELN, REPIN1, RERE, RESF1, RFC1, RFC3, RFK, RFLNA, RFX7, RHAG, RHBDD1, RHBDD2, RHOA, RHOBTB3, RHOG, RHOT1, RIC8A, RICTOR, RIF1, RIMOC1, RIOK3, RIPOR1, RLF,
RMI2, RMND5A, RNASET2, RNF10, RNF11, RNF111, RNF114, RNF130, RNF138, RNF139, RNF14, RNF157, RNF168, RNF2, RNF213, RNF24, RNF26, RNF4, RNF7, RNH1, RNMT, RNY3P15, RO60, ROCK2, RPF1,
RPL10A, RPL11, RPL12, RPL15, RPL17, RPL17-C18orf32, RPL22, RPL23, RPL23A, RPL29, RPL30, RPL31, RPL36A, RPL36A-HNRNPH2, RPL37, RPL39, RPL4, RPLP0, RPN1, RPN2, RPRD1A, RPRD1B, RPRD2, RPS11, RPS13,
RPS17, RPS27A, RPS27L, RPS3, RPS3A, RPS4X, RPS4XP22, RPS6KA3, RPUSD3, RREB1, RSKR, RSRC2, RSU1, RTF1, RTL8A, RTL8C, RTN3, RTN4, RTRAF, RUFY1, RYBP, S100A11, SACK1A, SAMD4B, SAP130,
SAR1B, SARAF, SBNO1, SCAF11, SCAF4, SCAF8, SCARB1, SCARB2, SCARNA2, SCARNA7, SCARNA9, SCD, SCMH1, SCML2, SCP2, SCYL2, SDC3, SDCBP, SDE2, SDF4, SDHAF3, SDHD, SDR39U1, SEC13, SEC14L1,
SEC23A, SEC23B, SEC23IP, SEC24A, SEC24B, SEC24C, SEC24D, SEC31A, SEC61A1, SEC62, SEC63, SEH1L, SEL1L3, SELENOF, SELENON, SEMA7A, SENP1, SEPTIN11, SEPTIN2, SEPTIN7, SERBP1, SERINC1, SERINC3, SERP1, SERPINB9,
SESN2, SET, SETD2, SETD5, SF1, SF3A1, SFXN1, SGMS1, SGO1, SGPL1, SH2B3, SH3BGRL, SH3BGRL2, SHISA5, SHOC2, SIAH2, SIRT7, SKI, SKIC3, SLAIN2, SLC16A1, SLC17A7, SLC18B1, SLC1A5, SLC25A22,
SLC25A23, SLC25A3, SLC25A39, SLC25A40, SLC25A5, SLC25A6, SLC26A5, SLC29A1, SLC2A1, SLC2A3, SLC2A3P1, SLC30A6, SLC30A9, SLC35A4, SLC35D2, SLC35E1, SLC35F2, SLC35F5, SLC35F6, SLC38A1, SLC38A2, SLC39A10, SLC39A4, SLC39A8, SLC39A9,
SLC3A2, SLC44A2, SLC45A4, SLC6A6, SLC6A8, SLC71A2, SLC7A1, SLC7A5, SLC7A8, SLU7, SMAD2, SMAD5, SMAD6, SMAP1, SMARCC1, SMARCD1, SMC1A, SMCO4, SMG1, SMG7, SMIM13, SMIM15, SMPD4, SNAP23, SNAP29,
SND1, SNHG16, SNHG29, SNHG32, SNORC, SNRNP200, SNRNP27, SNRPD3, SNX1, SNX29, SNX3, SNX9, SOCS2, SOD1, SOD2, SON, SORT1, SOSTDC1, SP1, SP3, SP4, SPAG9, SPARC, SPAST, SPCS3,
SPDYA, SPEN, SPG11, SPG21, SPI1, SPN, SPPL2B, SPRED2, SPRING1, SPTA1, SPTBN1, SPTLC2, SQLE, SQSTM1, SRBD1, SRD5A3, SREBF1, SREBF2, SRF, SRGN, SRP14, SRP72, SRP9, SRPK1, SRPK2,
SRPRA, SRRM1, SRRM2, SRSF11, SRSF2, SS18, SS18L2, SSBP3, SSR1, SSR2, SSR3, SSRP1, SSU72, SSX1, SSX2IP, ST13, ST6GAL1, STAG2, STAM, STARD4, STARD7, STAT1, STAT5B, STAU1, STAU2,
STIL, STIM1, STMN1, STMP1, STRAP, STRN, STRN3, STT3A, STT3B, STX3, STXBP1, STXBP2, STYX, SUCLG1, SUCO, SUMO2, SUMO3, SUPT16H, SUPT4H1, SURF4, SUZ12, SVIP, SYAP1, SYPL1, SYS1-DBNDD2,
TAB2, TAB3, TAF12, TAF15, TAF4B, TAF5L, TAF6, TAF9, TAL1, TALDO1, TAOK1, TAOK3, TAPBP, TBC1D13, TBC1D22B, TBC1D23, TBC1D5, TBL1XR1, TBPL1, TCEA1, TCEAL9, TCERG1, TCF12, TCF3, TEAD1,
TENT2, TET1, TET2, TET3, TEX261, TFDP2, TFG, TFPI, TFRC, TGFB1, TGFBR3, TGM2, TGOLN2, THAP5, THUMPD1, TIMM10B, TIMM17A, TIMM23, TIMM9, TJP1, TJP2, TLCD4, TLCD4-RWDD3, TLK1, TM7SF3,
TM9SF3, TM9SF4, TMBIM1, TMBIM6, TMED10, TMED2, TMED4, TMED5, TMED7, TMED7-TICAM2, TMED9, TMEM106B, TMEM123, TMEM126B, TMEM132D-AS1, TMEM135, TMEM138, TMEM14C, TMEM167A, TMEM167B, TMEM179B, TMEM181, TMEM183A, TMEM205, TMEM209,
TMEM214, TMEM245, TMEM248, TMEM263, TMEM33, TMEM38B, TMEM41A, TMEM41B, TMEM50A, TMEM59, TMEM60, TMEM69, TMEM74B, TMEM97, TMPO, TMT1A, TNFRSF10A, TNFSF9, TNIK, TNKS, TNPO1, TNPO2, TNPO3, TNRC6B, TOMM20,
TOMM5, TOMM6, TOP1, TOP2A, TOR1AIP2, TPD52L1, TPGS2, TPM3, TPM4, TPP1, TPR, TPST2, TPT1, TPTEP1, TRA2B, TRAF7, TRAM1, TRAPPC1, TRAPPC10, TRAPPC11, TRAPPC3, TRAPPC4, TRAPPC8, TRIB2, TRIB3,
TRIM24, TRIM33, TRIM44, TRIM5, TRIM52-AS1, TRIM58, TRIP12, TRIP6, TRMT1L, TRPS1, TRRAP, TSC22D2, TSEN15, TSG101, TSLIG3B, TTC7B, TTK, TUBA1B, TUBB, TUBG1, TUG1, TULP4, TUSC3, TWSG1, TXNDC12,
TXNDC5, TXNL1, TXNRD1, TXNRD2, TYK2, UBA2, UBAC1, UBAP1, UBAP2, UBAP2L, UBC, UBE2D2, UBE2D3, UBE2E1, UBE2G1, UBE2I, UBE2J1, UBE2K, UBE2L3, UBE2L6, UBE2T, UBE2V1, UBE2V2, UBE3C, UBE4A,
UBE4B, UBFD1, UBN2, UBP1, UBQLN1, UBR4, UBXN4, UBXN7, UCA1, UFM1, UGCG, UGGT1, UHMK1, UNC5B, UQCRB, UQCRC2, USB1, USO1, USP14, USP15, USP25, USP3, USP32, USP34, USP39,
USP6NL, USP9X, UTP11, UTP18, VAMP7, VAPA, VAT1, VBP1, VCL, VDAC2, VIM, VIRMA, VKORC1, VPS13B, VPS13C, VPS26A, VPS35, VPS37A, VPS39, VPS52, VTA1, WAC, WARS1, WASF2, WBP2,
WDFY1, WDR26, WDR36, WDR4, WDR45B, WDR48, WDR82, WNK1, WRN, WSB2, XBP1, XIAP, XK, XPNPEP3, XPO1, XPO5, XPO6, XPO7, XPOT, XPR1, XRCC5, YARS1, YIPF3, YKT6, YLPM1,
YME1L1, YTHDC1, YTHDF2, YTHDF3, YWHAE, YWHAG, YWHAH, YWHAQ, YWHAZ, YY1, Y_RNA, ZBTB33, ZBTB34, ZBTB44, ZC3H15, ZC3HAV1, ZCCHC7, ZDHHC18, ZDHHC5, ZEB2, ZFAND6, ZFP36L1, ZFP36L2, ZFP91, ZFP91-CNTF,
ZFR, ZGPAT, ZHX1, ZHX1-C8orf76, ZKSCAN1, ZKSCAN8, ZMAT2, ZMIZ1, ZMYM2, ZMYM3, ZMYM4, ZMYM6, ZNF106, ZNF12, ZNF124, ZNF146, ZNF207, ZNF24, ZNF280B, ZNF316, ZNF385A, ZNF451, ZNF460, ZNF496, ZNF592,
ZNF609, ZNF644, ZNF664, ZNF692, ZNF714, ZNF775, ZNF800, ZNF865, ZWILCH, ZYX, ZZZ3

RNA-binding protein and cell line: IGF2BP1 K562
